GO term: double-strand break repair
Species: Drosophila melanogaster
Database: Gene Ontology annotations
Description: The repair of double-strand breaks in DNA via homologous and nonhomologous mechanisms to reform a continuous DNA helix.
Identifier: GO:0006302
Parent terms: is a DNA repair
Child terms with annotated genes: double-strand break repair via homologous recombination (70); DNA double-strand break processing (12); double-strand break repair via nonhomologous end joining (11); double-strand break repair via single-strand annealing (4); mitochondrial double-strand break repair (1); double-strand break repair involved in meiotic recombination (2)
Aspect: biological process
Evidence codes: IBA biological aspect of ancestor; IEA electronic annotation; IMP mutant phenotype; ISS sequence or structural similarity; TAS traceable author statement

Genes annotated directly (23):
- Blm (Bloom syndrome helicase): involved in, IMP PMID:11283371; IMP PMID:22183041; IMP PMID:26590872; IMP PMID:8608940
- CG6171 (uncharacterized protein): involved in, IEA; ISS
- CycG (Cyclin G): involved in, IMP PMID:22976300
- Ddx1 (Dead-box-1): involved in, ISS
- Fancm (Fanconi anemia group M helicase): involved in, IMP PMID:27466228
- Gen (XPG-like endonuclease): involved in, IMP PMID:17660539
- hdm (hold'em): involved in, IMP (part of meiotic recombination checkpoint signaling) PMID:18957704
- Irbp18 (Inverted repeat binding protein 18 kDa): involved in, IMP PMID:27799520
- mei-41 (meiotic 41): involved in, IMP (part of meiotic recombination checkpoint signaling) PMID:18957704; IBA
- mei-9 (meiotic 9): involved in, TAS PMID:10908583; IMP (part of meiotic recombination checkpoint signaling) PMID:18957704
- mio (missing oocyte): involved in, IMP PMID:17660539
- mu2 (mutator 2): involved in, IMP PMID:17660539
- okr (okra): involved in, IMP (part of meiotic recombination checkpoint signaling) PMID:18957704; IMP PMID:9315669
- PolH (DNA polymerase eta): involved in, IMP PMID:22532806
- rad50 (rad50): involved in, IMP PMID:15135728; IEA; IBA
- RecQ4 (RecQ4 helicase): involved in, IMP PMID:19572017
- Rev1 (DNA polymerase Rev1): involved in, IMP PMID:22532806
- spn-A (spindle A): involved in, IMP PMID:14592983; IMP (part of meiotic recombination checkpoint signaling) PMID:18957704
- spn-B (spindle B): involved in, TAS PMID:14616073
- spn-D (spindle D): involved in, IMP (part of meiotic recombination checkpoint signaling) PMID:18957704
- Tctp (Translationally controlled tumor protein): involved in, IMP PMID:24352200
- tefu (telomere fusion): involved in, IBA; IEA
- Xrp1 (Xrp1): involved in, IMP PMID:27799520

Genes annotated directly: involved in, IEA (7):
- CG3448 (uncharacterized protein)
- Ercc1 (Ercc1)
- Ku80 (Ku80)
- mre11 (meiotic recombination 11)
- mus301 (mutagen-sensitive 301)
- mus81 (mus81)
- nbs (nbs)

Genes annotated directly: involved in, IBA (4):
- Arp8 (Actin-related protein 8)
- DNAlig3 (DNA ligase 3)
- Hpf1 (Histone PARylation factor 1)
- Parp1 (Poly-(ADP-ribose) polymerase 1)

Further genes annotated to more specific terms (66):
CG7457 Nipped-B Cdc45 PNKP Dna2 slx1 Irbp XRCC1 Mcm2 mei-218 SMC5 CtIP Pif1 Sld5 Nbr CG11986 vtd CG5181 Fancd2 Mcm6 RPA3 RecQ5 CG11597 Marcal1 PolZ1
Rad51D Sem1 mei-W68 CG14803 Snm1 DNAlig4 CG44085 Sptz CG42391 dpa WRNexo PolD3 Hus1-like MAGE Top3alpha SMC6 corolla RPA2 Brca2 qjt CG9062 Exd2 Mcm7 cerv RPA1
Tip60 Etl1 Nse1 CG42299 mus201 Caf1-180 PolQ Mcm3 trem CG8679 Mcm5 Pp4-19C Psf2 CG42300 Xrcc2 Nse4
